# keratinization

Organism: Danio rerio
Source: Gene Ontology annotations
Aspect: biological process
Evidence codes: IBA biological aspect of ancestor

The process in which the cytoplasm of the outermost cells of the vertebrate epidermis is replaced by keratin. Keratinization occurs in the stratum corneum, feathers, hair, claws, nails, hooves, and horns.

Genes annotated directly: involved in, IBA (6):
krt4, krt5, krt8, si:dkey-222f2.1, si:dkey-222n6.2, zgc:136930

Identifier: GO:0031424
Parent terms: is a multicellular organismal process; part of keratinocyte differentiation
